# PMC4110715 F5

Organism: Homo sapiens
Source: Enrichr library PFOCR Pathways 2023
Set type: genes read from a pathway figure of a published paper
Resource: https://pfocr.wikipathways.org/

Genes (13):
EGF, EGFR, GRB2, HRAS, IGF1, MAPK1, MMP2, NCOA1, NCOA2, SCAP, SMAD3, STAT3, TGFB1

Study: PMC4110715
